Organism: Homo sapiens
Source: MSigDB 2026.2.Hs, GO biological process

Members (640):
ABCA2, ABCD1, ABCD2, ABHD5, ACTN3, ADAM8, ADAM9, ADCY10, ADIPOQ, ADIPOR1, ADORA1, ADRA2A, ADRB2, ADRB3, AGO2, AGO3, AKT1, AKT2, ALKBH5, AMBRA1, AMER1, ANGPTL3, APC, APOA2, APOA4,
APOA5, APOC2, APOE, APP, ARNT, ASB11, ASB5, ASB9, ATF6, ATG101, ATG13, ATG16L1, ATG2A, ATG5, ATG7, ATM, ATP5IF1, ATXN3, ATXN3L, AXIN1, AXIN2, BAD, BAG2, BAG3, BAG6,
BARD1, BAX, BBS7, BCAP29, BCAP31, BECN1, BNIP3, BNIP3L, BTG2, C4BPA, C4BPB, C9orf72, CALCOCO2, CAMKK2, CAPRIN1, CASP3, CAV1, CAV3, CBFA2T3, CCDC22, CCDC6, CCNY, CD81, CDC20, CDC20B,
CDC37, CDK1, CDK16, CDK5RAP3, CDKN1B, CEBPA, CELF1, CERS1, CHEK2, CLSTN3, CLU, CNOT1, CNOT10, CNOT11, CNOT12, CNOT2, CNOT3, CNOT4, CNOT6, CNOT6L, CNOT7, CNOT8, CNOT9, COP1, CPEB3,
CPT1A, CREBRF, CSDE1, CSNK1A1, CSNK1D, CSNK1E, CSNK2A1, CSNK2A3, CTSC, CUL4A, DAB2, DAB2IP, DACT1, DAGLB, DAOA, DAPK1, DCAF1, DCN, DCP1A, DCP1B, DCP2, DCPS, DDA1, DDB1, DDRGK1,
DDX6, DELE1, DEPDC5, DEPTOR, DET1, DHRSX, DHX36, DHX9, DIS3, DIS3L2, DNAJB2, DND1, DNM3OS, DTL, DTX3L, DVL1, DXO, ECSCR, EDC3, EDC4, EGF, EGLN2, EIF2AK1, EIF4ENIF1, ELAPOR1,
ELAVL1, ELOB, ENDOG, ENPP7, EPM2A, EZR, FAF1, FBXO7, FBXW7, FBXW8, FLCN, FMR1, FOXO1, FOXO3, FTO, FURIN, FXR1, FXR2, FYCO1, FZR1, GABARAP, GAPDHS, GGA3, GIGYF2, GIT1,
GNAI3, GPC3, GPSM1, GRSF1, GSK3A, GSK3B, GTPBP1, GTSF1, HAMP, HDAC6, HECTD1, HELZ, HERPUD1, HIF1A, HK2, HMGB1, HNF4A, HNRNPD, HNRNPU, HOTTIP, HPSE, HSP90AA1, HSPA1A, HSPA1B, HSPA5,
HSPB8, HSPBP1, HTT, HUWE1, IDE, IFNB1, IFNG, IGF1, IGF2BP1, IKBKG, IL1B, IL4, IL6, INS, INSR, IRGM, IRGQ, IRS1, IRS2, ITCH, KAT5, KCNE2, KDR, KEAP1, KHNYN,
KHSRP, KLHL40, L3MBTL3, LACRT, LAPTM5, LDLR, LIN28B, LRP1, LRP2, LRRK2, LRSAM1, LSM1, LSM2, LSM3, LSM4, LSM5, LSM6, LSM7, MAP2K1, MAP3K7, MAPK9, MARCHF2, MDM2, MEFV, METTL14,
METTL16, METTL3, MEX3D, MID2, MIR1-1, MIR100, MIR103B1, MIR106A, MIR106B, MIR125A, MIR125B1, MIR128-1, MIR130A, MIR130B, MIR133A1, MIR135B, MIR137, MIR140, MIR142, MIR145, MIR146A, MIR149, MIR151A, MIR181A2, MIR181B1,
MIR181C, MIR181D, MIR185, MIR18A, MIR190B, MIR191, MIR192, MIR193A, MIR195, MIR199B, MIR19A, MIR19B1, MIR200B, MIR200C, MIR203A, MIR204, MIR206, MIR20A, MIR20B, MIR210, MIR211, MIR212, MIR214, MIR223, MIR23A,
MIR24-1, MIR26B, MIR27A, MIR27B, MIR29B1, MIR302A, MIR302C, MIR30B, MIR320A, MIR326, MIR329-1, MIR337, MIR340, MIR342, MIR34B, MIR365A, MIR373, MIR423, MIR424, MIR4286, MIR483, MIR485, MIR486-1, MIR491, MIR495,
MIR497, MIR501, MIR517A, MIR517C, MIR519A1, MIR519D, MIR520C, MIR543, MIR544A, MIR562, MIR608, MIR625, MIR655, MIR663A, MIR665, MIR708, MIR885, MIR9-1, MIR93, MIR96, MIR98, MIRLET7A1, MIRLET7B, MIRLET7C, MIRLET7E,
MLST8, MLXIPL, MOAP1, MOV10, MSN, MTDH, MTLN, MTOR, MUL1, MYLIP, NANOS1, NANOS2, NANOS3, NDUFA13, NEAT1, NEDD4, NEDD4L, NEURL3, NFE2L2, NKD1, NKD2, NOCT, NOD1, NOD2, NOP53,
NPRL3, NRDC, NSF, NT5C3B, NUB1, NUPR1, NYNRIN, OAZ1, OAZ2, OAZ3, OPTN, ORMDL3, OSBPL7, P2RX7, PABIR1, PABIR2, PABIR3, PABPC1, PABPN1, PABPN1L, PACSIN3, PAIP1, PAN2, PAN3, PAQR3,
PARK7, PARN, PATL1, PATL2, PCSK9, PDE12, PFKFB1, PFKFB2, PFKFB3, PFKFB4, PHKA1, PHKG2, PIAS1, PIK3C2A, PIK3CB, PIM2, PINK1, PIP4K2A, PIP4K2B, PIP4K2C, PIWIL1, PIWIL2, PLEKHF1, PLEKHN1, PLIN5,
PLK1, PLK2, PLK3, PNLDC1, PNPLA2, PNPT1, PPARA, PPEF1, PPP2R3A, PRICKLE1, PRKAA1, PRKAA2, PRKACA, PRKCD, PRKD1, PRKN, PRR5L, PRXL2C, PSEN1, PSMC2, PSMC3, PSMC5, PSMC6, PSMD10, PTEN,
PTK2, PTK2B, PTPN1, PUM1, PUM2, PYHIN1, QKI, RAB37, RAB3GAP1, RAB3GAP2, RAB7A, RACK1, RAD23A, RALB, RB1CC1, RBM24, RBX1, RC3H1, RC3H2, RCHY1, RDX, RFPL1, RHBDD1, RIDA, RILP,
RNF128, RNF139, RNF152, RNF180, RNF185, RNF31, RNF41, RNFT1, RNFT2, ROCK1, ROCK2, RPGR, RPTOR, RUFY4, SAMD4A, SAMD4B, SCOC, SCT, SEC22B, SESN1, SESN2, SESN3, SET, SETD2, SGSM3,
SGTA, SH3BP4, SH3D19, SH3GLB1, SH3RF2, SIK2, SIRT1, SIRT2, SIRT6, SLC25A4, SLC25A5, SLC35D3, SLC4A4, SMAD7, SMCR8, SMURF1, SNCA, SNF8, SNX1, SNX18, SNX30, SNX33, SNX4, SNX7, SNX9,
SOCS4, SOCS5, SORL1, SOX17, SPTLC1, SPTLC2, SQSTM1, SRC, STING1, STK11, STUB1, STX5, SUMO1, SUMO2, SUPV3L1, SVIP, SYNCRIP, TAF1, TARDBP, TBK1, TENT4A, TENT4B, TF, TFEB, TGFB1I1,
TICAM1, TIPARP, TLR9, TMEM259, TMEM59, TMTC3, TMX1, TNF, TNFAIP3, TNFRSF1B, TNFSF12, TNRC6A, TNRC6B, TNRC6C, TOB1, TOM1, TOMM7, TP53INP1, TPCN1, TRAF7, TREM2, TRIB1, TRIB2, TRIB3, TRIM13,
TRIM21, TRIM22, TRIM23, TRIM32, TRIM65, TRIM71, TRIM8, TSC2, TTC5, TUT1, TUT4, TUT7, TWIST1, UBE2A, UBQLN1, UBQLN2, UBR3, UBR4, UBXN2A, UCHL1, UFL1, ULK1, UPF1, UPF2, UPF3B,
USP13, USP20, USP33, USP5, UVRAG, VCP, VDAC1, VGLL4, VIP, VPS11, VPS13D, VPS28, VPS35, VSIR, WAC, WDR24, WDR45, WIPI1, WNT5A, XBP1, XRN1, YBX1, YTHDF1, YTHDF2, YTHDF3,
ZBTB20, ZC3H12A, ZC3H12B, ZC3H12C, ZC3H12D, ZC3H18, ZC3HAV1, ZDHHC19, ZER1, ZFP36, ZFP36L1, ZFP36L2, ZNF268, ZSWIM8, ZYG11B

Gene set: GOBP_POSITIVE_REGULATION_OF_CATABOLIC_PROCESS
positive regulation of catabolic process
Exact source: GO:0009896
